GO term: L-lysine import across plasma membrane
Species: Mus musculus
Database: Gene Ontology annotations
Description: The directed movement of L-lysine from outside of a cell, across the plasma membrane and into the cytosol.
Identifier: GO:0097639
Synonyms: L-lysine import into cell
Parent terms: is a amino acid import across plasma membrane; is a L-lysine transmembrane transport
Aspect: biological process
Evidence codes: IDA direct assay; IEA electronic annotation; ISO sequence orthology

Genes annotated directly (2):
- Slc7a2 (solute carrier family 7 (cationic amino acid transporter, y+ system), member 2): acts upstream of or within, IDA PMID:8385111; IDA PMID:8195186
- Slc7a3 (solute carrier family 7 (cationic amino acid transporter, y+ system), member 3): involved in, IEA; ISO
